Organism: Homo sapiens
Source: ChEA3 tissue library, circulatory
Content: genes co-expressed with the factor in samples of this tissue

Co-expressed genes (300):
CTD-2135J3.4 RP11-302M6.4 F8A2 DUX4L50 RP11-599B13.6 TSPEAR HSD17B1P1 FAM3D AC018755.16 ALOX12 RP11-290H9.2 C19orf81 RP11-34P13.16 MGAT5B PHOSPHO1 LMTK3 OR10AC1 CHAD RP11-178C3.8 NYAP1 GPAA1P1 PCSK4 CMTM1 TBC1D3D HBQ1
CDK2AP2P2 DUX4L9 TH MMP25 KIF28P CARD9 AC129492.1 ACSF2 RP11-34P13.15 IMPDH1P10 C11orf91 ABCG4 MIR1199 TRIM74 IGSF23 GGT1 INCA1 TBC1D3 SPACDR RP11-460N20.3 DNASE1L2 PCDHGC4 TMX2-CTNND1 KRT19 HOXB8
COL4A6 DNAAF19 STX16-NPEPL1 SCNN1D TEKT4P2 DUSP8P5 AC004837.3 CCDC183 TRBJ2-7 PVRIG2P SLC4A11 AC003682.17 ZGLP1 CBARP FBXL9P AC112497.1 ATP6V0A4 MADCAM1 CLEC4GP1 ANKRD23 DTX2P1 ENGASE RP11-100G15.7 TSPY5P GNRHR2P1
TSNAXIP1 PLPPR3 RP11-235E17.2 HSD11B1L ADAMTS13 TMCC2 AC006987.6 SAXO4 TCF15 ACBD4 TRIM46 CFAP119 RPL36P4 RP11-565P22.6 HSD17B1 TRBV30 KRTAP5-2 LRRC20 HCFC1R1 CEL TMEM240 PIGZ SLC45A1 RP4-669L17.8 BORCS6
FAM167B RHBDF2 AC145212.1 HYAL3 TMEM74B FAM53A RP11-229P13.27 SUMO2P17 RP11-540D14.8 GJD3 RP11-887P2.3 TMEM175 IQSEC3P1 URAHP RP11-989E6.13 GGN PHC1P1 TEPSIN GOLGA8O GDF1 SLC9A5 TNFRSF6B CCDC154 SLC33A2 GRID2IP
CCDC188 RP11-216L13.17 OXLD1 CYSRT1 KLHDC9 LOC440461 ACADVL FAM171A2 TPBGL RGS11 FCHO1 RP11-632K20.6 LCN6 OSBPL7 PRRT3 ASIC3 TG GAMT VPS37D PTBP1P GNB3 KRTAP5-1 NLGN2 AC027612.4 MEF2B
RP11-434D2.10 RELL2 CTXN1 PEX11G LMTK1 HEXD UPF3AP3 MYPOP MPZ RP11-262H14.5 GRN TEKT4 FAM131C NPIPB11 TBC1D3P5 TCAF2P1 TULP2 TUBG2 RP11-298A10.1 FBF1 CFAP184 RP13-128O4.3 KIF12 CERS1 EXD3
FAM90A1 GSTT2 RP4-669P10.19 SPATA25 FBXW9 HCG4P3 INPP5J ODAD3 RP11-54F2.1 PFN1P6 EPOR COL27A1 INO80B AC005077.14 AC093162.5 TRPV4 ABCA7 TACSTD2 IDUA JMJD7 CTA-963H5.5 AC145212.2 RP11-927P21.7 NACAD EVI5L
PANX2 HES7 RP11-274B21.4 RHPN1 ABHD8 REEP6 KRT8P42 VPS9D1 ZNF444 KAT2A ZDHHC1 C17orf67 ANO7 SULF2 MINK1 SH3GL1P3 SGSH LRRC75B RP11-274B21.3 CACNB1 APBA3 RP11-5A19.5 EEF1DP4 DAGLA SAMD10
NEURL4 CTC-281F24.5 SLC16A13 ZNF775 IGLV1-51 SOX15 HOXB6 ALG1L6P C17orf100 AC004754.3 HAGHL MAP3K10 FRS3 SLC43A2 GAA ZFHX2 SLC25A42 CAMTA2 GLI4 TBC1D3B UCN COL17A1 RFNG RNF208 KIFC2
DENND6B TSC22D4 PAOX HEXIM2 OXCT2P1 MED25 SLC26A11 GRIN3B HOXB5 ELFN2 CLDN15 THAP8 AC090958.5 ZDHHC8 MAFIP ANO8 TTC36 ABHD16B SPHK2 AC132008.1 TMEM121 TRMT2A GGT8P SNPH BORCS8-MEF2B
HID1 COL11A2 ZBTB45 FCHSD1 LOXL2 HPCAL1 LPAR2 SEMA4G ZNF524 MICALL2 APLN ZNF837 ZNF446 LTB4R2 SIGIRR NUS1P1 COL13A1 ZNF771 EPOP DNASE1L1 GMIP ZNF815P CLMB MOSPD3 SYNGR1

Transcription factor: FOXA1 (forkhead box A1)
